Organism: Schizosaccharomyces pombe
Source: Gene Ontology annotations
Aspect: cellular component
Evidence codes: IBA biological aspect of ancestor; IDA direct assay

Genes annotated directly (8):
- gtb1 (gamma-tubulin): is active in, IDA PMID:1770000
- sad1 (protein Sad1): is active in, IDA PMID:24943839
- mto1 (gamma tubulin complex linker Mto1): is active in, IDA PMID:19001497
- rsp1 (random septum position protein, DNAJ domain protein Rsp1): is active in, IDA PMID:15068790; IDA (existence overlaps mitotic interphase) PMID:15068790
- mto2 (gamma tubulin complex linker Mto2): is active in, IDA (existence overlaps mitotic interphase) PMID:15837798
- kms1 (protein Kms1): is active in, IDA PMID:24943839
- alp4 (gamma tubulin complex GCP2 subunit Alp4): is active in, IDA (existence overlaps mitotic interphase) PMID:15068790; IDA PMID:24943839
- mzt1 (putative mitotic spindle organizing protein Mzt1): is active in, IDA PMID:23885124; IDA (existence overlaps mitotic cell cycle phase) PMID:24006493; IBA

GO term: interphase microtubule organizing center
A microtubule organizing center found in interphase cells, which organize a longitudinal array of three to five MT bundles from the nuclear envelope during interphase. Each MT bundle is composed of two to seven MTs arranged in an antiparallel configuration, with the dynamic MT plus ends extending toward the cell tips and stable minus ends near the nucleus.
Identifier: GO:0031021
Synonyms: iMTOC; interphase microtubule organising center; interphase MTOC
Parent terms: is a microtubule organizing center
